# tRNA N1-guanine methylation

Organism: Candida albicans SC5314
Source: Gene Ontology annotations
Aspect: biological process
Evidence codes: IBA biological aspect of ancestor; IEA electronic annotation

The process whereby a guanine in tRNA is methylated at position N1 of the guanine.

Genes annotated directly (2):
- CAALFM_C206480WA (tRNA (guanine(9)-N(1))-methyltransferase): acts upstream of or within, IEA | involved in, IBA
- CAALFM_C403730CA (tRNA (guanine) methyltransferase): involved in, IBA

Identifier: GO:0002939
Parent terms: is a tRNA methylation
